Disease: ectodermal dysplasia and immunodeficiency 2
Species: Homo sapiens
Database: Rat Genome Database disease ontology annotations
Description: An ectodermal dysplasia and immunodeficiency that is characterized by variable features of ectodermal dysplasia (e.g., hypo/anhidrosis, sparse hair, tooth anomalies) and various immunologic and infectious phenotypes of differing severity and that has material basis in heterozygous mutation in the NFKBIA gene on chromosome 14q13.
Identifier: DOID:0081079
Synonyms: anhidrotic ectodermal dysplasia with immunodeficiency 2; anhidrotic ectodermal dysplasia with T-cell immunodeficiency, autosomal dominant; EDAID2; hypohidrotic ectodermal dysplasia with immunodeficiency 2; NFKBIA-RELATED DISORDER
Parent terms: is a autosomal dominant disease; is a ectodermal dysplasia and immune deficiency
Evidence codes: EXP inferred from experiment; IAGP association of genotype and phenotype

Genes annotated directly (1):
- NFKBIA (NFKB inhibitor alpha): EXP from CTD; IAGP from ClinVar; IAGP from OMIM; 10 more
